# Spondylarthritis

Organism: Rattus norvegicus
Source: Rat Genome Database disease ontology annotations
Evidence codes: IEP expression pattern; ISO sequence orthology

Inflammation of the joints of the SPINE, the intervertebral articulations.

Genes annotated directly (5):
- Psmb9 (proteasome 20S subunit beta 9): ISO PMID:15603870
- B2m (beta-2 microglobulin): ISO PMID:16575857
- Il17a (interleukin 17A): IEP PMID:21905004
- Runx2 (RUNX family transcription factor 2): ISO from CTD PMID:20008919
- RT1-M5 (RT1 class Ib, locus M5): susceptibility, ISO PMID:12889998

Shown not to apply (1):
- Psmb9 : no association, ISO PMID:9496154

Further genes annotated to more specific terms (6):
Skp2, Il6, Mir337, Lrp5, Tnf, Dusp1

Identifier: DOID:9000380
Synonyms: Spinal Arthritides; Spinal Arthritis; Spondylarthritides
Parent terms: is a spondylitis; is a arthritis
Child terms with annotated genes: Spine Osteoarthritis (6)
